PD227485
Homo sapiens, Probes & Drugs

Targets (4):
- KDM4E (lysine demethylase 4E): biochemical pActivity 4.5
- LMNA (lamin A/C): biochemical pActivity 8.0
- POLB (DNA polymerase beta): biochemical pActivity 4.05
- RAB9A (RAB9A, member RAS oncogene family): biochemical pActivity 5.25
